GO term: pyridoxal phosphate binding
Species: Caenorhabditis elegans
Database: Gene Ontology annotations
Description: Binding to pyridoxal 5' phosphate, 3-hydroxy-5-(hydroxymethyl)-2-methyl4-pyridine carboxaldehyde 5' phosphate, the biologically active form of vitamin B6.
Identifier: GO:0030170
Parent terms: is a anion binding; is a vitamin B6 binding
Aspect: molecular function
Evidence codes: IBA biological aspect of ancestor; IDA direct assay; IEA electronic annotation; TAS traceable author statement

Genes annotated directly (3):
- mel-32 (Serine hydroxymethyltransferase): enables, TAS PMID:9497323; IEA; IBA
- F26H9.5 (putative phosphoserine aminotransferase): enables, IBA
- cbs-1 (Cystathionine beta-synthase cbs-1): enables, IDA PMID:22240119; IEA

Genes annotated directly: enables, IEA (31):
- oatr-1 (putative ornithine aminotransferase, mitochondrial)
- F56A11.5 (MOSC domain-containing protein)
- T09B4.8 (Alanine--glyoxylate aminotransferase 2, mitochondrial)
- hdl-1 (putative aromatic-L-amino-acid decarboxylase)
- sptl-2 (Serine palmitoyltransferase 2)
- bas-1 (Aromatic-L-amino-acid decarboxylase)
- basl-1 (Aromatic-L-amino-acid decarboxylase)
- nkat-1 (Aminotransferase class I/classII large domain-containing protein)
- nkat-3 (Aminotransferase class I/classII large domain-containing protein)
- T04F3.1 (Aminotransferase class I/classII large domain-containing protein)
- tatn-1 (Tyrosine aminotransferase)
- eppl-1 (Ethanolamine-phosphate phospho-lyase homolog 1)
- got-1.2 (Aspartate aminotransferase, cytoplasmic)
- cbs-2 (Putative cystathionine beta-synthase cbs-2)
- sptl-3 (Serine palmitoyltransferase 3)
- sptl-1 (Serine palmitoyltransferase 1)
- kynu-1 (Kynureninase)
- mocs-1 (Molybdenum cofactor sulfurase)
- pygl-1 (Alpha-1,4 glucan phosphorylase)
- spl-2 (sphinganine-1-phosphate aldolase)
- T25B9.1 (Aminotransferase class I/classII large domain-containing protein)
- F22B8.7 (MOSC domain-containing protein)
- spl-3 (sphinganine-1-phosphate aldolase)
- C32F10.8 (alanine transaminase)
- spl-1 (Sphingosine-1-phosphate lyase)
- got-2.1 (Aspartate aminotransferase)
- hdl-2 (Histidine Decarboxyase Like)
- F53E10.1 (MOSC domain-containing protein)
- nfs-1 (cysteine desulfurase)
- got-2.2 (Aspartate aminotransferase)
- tdc-1 (Tyrosine decarboxylase)

Genes annotated directly: enables, IEA; IBA (6):
- cth-2 (Putative cystathionine gamma-lyase 2)
- serr-1 (Serine racemase)
- gta-1 (putative 4-aminobutyrate aminotransferase, mitochondrial)
- F09E5.8 (Pyridoxal phosphate homeostasis protein)
- cbl-1 (cystathionine gamma-lyase;plant cystathionine gamma-synthase)
- cth-1 (cystathionine gamma-lyase)
